# ZNF274 (zinc finger protein 274)

Organism: Homo sapiens
Source: ChEA3 tissue library, fibroblast
Content: genes co-expressed with the factor in samples of this tissue

Co-expressed genes (300):
KRTAP5-2, DUSP26, CRY2, AEN, KIF5C, MYT1L, NRSN1, CEP85L, TTBK1, BCL2L1, CLCN4, MATR3, DUSP8, KIDINS220, FOXK1, CLASP2, SCAMP5, DLX1, HERC1, CYFIP2, MAP3K10, SBF2, BIRC6, SNAP25, RIMBP2,
NCAM2, CAMK4, UBC, DCLK1, AC012078.2, SLC23A2, CSRNP3, DLX2, HLF, FBXW7, GTPBP1, SRGAP3, LMTK2, IGF1, GPRIN3, GRM5, DDX24, PPM1L, LRP1B, PCSK1N, APC, ZNF776, RLIM, RARB, RUFY3,
BRSK1, SF3B1, KIF1A, PIK3R1, ATRNL1, ABCD2, CNTN1, TMOD2, ADGRB3, RBM15, MTCL3, RRAGD, EFNA3, SNAP91, BRINP1, DTX3, APBB1, NBEA, TRIL, ITPR1, PCDHAC1, FAM171A2, R3HDM2P1, XPR1, FBXO21,
RLF, STMN4, COL25A1, MGA, ATP6V0A1, SLC8A3, RRM2B, FAT3, PODXL2, BDP1, ZBTB37, RALGAPA1, YTHDC1, RABEP1, ZNF91, DOCK3, UBR5, KBTBD11, RANBP2, SCRT1, ITM2A, LMTK3, AKAP8L, HSPA4L, NCOA1,
KIF1B, NAP1L2, SYP, SFPQ, ZNF844, TET2, BRINP3, SYNE1, FBXL21P, GIGYF2, PSD, IRF2BP1, SECISBP2L, CLTC, SPG11, RGPD5, ZNF609, GOLGA2P7, THSD7A, TRIM9, NCAM1, AVL9, PEG10, PCLO, ZFR,
KDM5B, HECTD4, ZC3H6, CHD8, OLFM3, SLC22A17, SCAF8, ADGRB2, KLHL11, FEM1B, INSYN1, BLTP1, GRIA2, RRN3, SPTBN1, EGF, SLC4A10, KRTAP5-1, TMEM100, ZDHHC11B, SCD5, NBL1, ATP2B3, DICER1, ASCL5,
CAND1, ZNF329, NRXN2, KIAA0513, LRRC4B, SEPTIN3, KALRN, TBC1D8B, SBF1, CA11, DYNC1I1, IGFBP2, RGPD8, PNOC, HS6ST3, CPNE4, BLOC1S6, PITPNM1, TMEM45A, SPAG6, FOXO6, HAPSTR1, AC009014.3, MED13, ENHO,
PPARGC1A, ATP6V0E2, BRINP2, RMND5A, GPR149, ADGRL1, SLAIN1, CPE, DST, LNPEP, WAC, CYP26A1, DHX30, CCNL2P1, MTOR, MORC4, PLEKHH3, OR11M1P, BBC3, CHST11, NDUFS1, CELF1, KCNJ4, TAFA2, GSR,
SLC7A14, ZDBF2, EXOC4, CACNA1I, SUSD4, KMT2C, CNTN5, SYT1, MIPOL1, DUX4L8, SPTAN1, WDFY3, CDS2, SUGP2, TCF20, KPNA5, AFF4, ZFAT, MYH15, BRD2, UVRAG, NSG2, MRPS30, DDX6, ZNF317,
NGRN, ATP8A1, LGI3, ASTN1, EEF1A2, RELL2, DNM3, ASH1L, ATP5F1A, DYRK1A, KDM5C, PPM1D, BMF, TUB, DLG2, TAOK1, HR, KMT2A, SMCR8, VPS13D, PRSS12, RC3H2, ASPNAT, SMARCC2, HLA-B,
VPS41, FTO, PLCG2, AKAP9, AMBRA1, DHRS3, GTF3C1, ATF4, RALYL, PPFIA3, ATP6V1G2, PHF3, WRNIP1, LTA, BRSK2, LRIG2, PLCXD2, AP1G1, RALGAPB, SIAH3, POU2AF3, CTNNB1, FAM13C, PPP1R37, ADCY1,
ROBO1, HECTD1, GPC5, HNRNPC, NSD1, VPS13C, RAB3A, ANK2, DGKD, RP11-3L10.2, LIN7A, RORA, OGA, CLPB, RAPGEF4, SMIM10L2B, DPYSL5, KIAA1328, COX6A1, LRBA, DIDO1, USP32, DYNC1H1, JMY, ALKBH5
